Organism: Homo sapiens
Source: Harmonizome dataset HPO Gene-Disease Associations
Set type: phenotype
Association: gene-phenotype associations by mapping disease genes to disease phenotypes
Measurement: association by data aggregation

Genes (96):
CCDC39, ATM, TCF3, DNAAF2, FUCA1, SNX10, DNAI2, WAS, TNFRSF13C, ADA, IL2RG, CYBA, CLCN7, PRTN3, CD19, SEMA3E, CYBB, NOTCH2, PTPN22, DNAAF5, IDUA, DRC2, DNMT3B, COL11A1, ATRX,
ODAD2, MS4A1, BTK, CD79B, DNAAF3, HYDIN, FCGR3A, TNFRSF13B, MGP, NFKB2, NCF1, IGLL1, TAP1, CFI, TNFSF12, HLA-DPB1, PIK3R1, WIPF1, CHD7, TAP2, CR2, IGHM, FMR1, SPAG1, CTSK,
RSPH4A, DNAAF11, DNAL1, CFAP298, NBN, ZMYND10, UNC119, LRRC8A, IL21R, PRKCD, CD81, BLNK, DNAAF4, TAPBP, CTLA4, AMER1, DLX3, TRIM37, DNAAF19, BLM, DRC1, LRBA, RPGR, ALX3, KCNJ2,
CD79A, RSPH1, CCDC40, AGA, NME8, RUNX2, DNAAF1, TNFSF11, DNAI1, RSPH9, PNP, MYD88, LEMD3, ODAD1, NCF4, FLNA, NCF2, TCIRG1, ICOS, ACP5, DOCK8

Gene set: abnormality of the sinuses
Abnormality of the paranasal (cranial) sinuses, which are air-filled spaces that are located within the bones of the skull and face and communicate with the nasal cavity. They comprise the maxillary sinuses, the frontal sinuses, the ethmoid sinuses, and the sphenoid sinuses. (Human Phenotype Ontology, HP_0000245)
Link: http://compbio.charite.de/hpoweb/showterm?id=HP:0000245
